juvenile polyposis-hereditary hemorrhagic telangiectasia syndrome
Xenopus laevis, Alliance of Genome Resources disease annotations

A syndrome characterized by hamartomatous polyps in the gastrointestinal tract, telangiectases of the skin, and oral and nasal mucosa, epistaxis, and arteriovenous malformations of the lungs, liver, brain, and gastrointestinal tract that has material basis in heterozygous mutation in the SMAD4 gene on chromosome 18q21.2.

Identifier: DOID:0111543
Synonyms: generalized juvenile polyposis with pulmonary arteriovenous malformation; hereditary hemorrhagic telangiectasia with juvenile polyposis coli; JP/HHT SYNDROME; JP-HHT; JPHHT Syndrome; JPHT
Parent terms: is a juvenile polyposis syndrome; is a hereditary hemorrhagic telangiectasia
Evidence codes: IEA electronic annotation

Associated genes (4):
- smad4.S (SMAD family member 4 S homeolog): implicated via orthology, IEA based on SMAD4 (Hsa)
- smad10.S (SMAD family member 10 S homeolog): implicated via orthology, IEA based on SMAD4 (Hsa)
- smad10.L (SMAD family member 10 L homeolog): implicated via orthology, IEA based on SMAD4 (Hsa)
- smad4.L (SMAD family member 4 L homeolog): implicated via orthology, IEA based on SMAD4 (Hsa)
